Gene list: pom121
Organism: Homo sapiens
Source: Harmonizome dataset GeneRIF Biological Term Annotations
Set type: biological term
Association: gene-biological term associations from literature-supported statements describing functions of genes
Measurement: association by literature curation
POM121 transmembrane nucleoporin. This gene encodes a transmembrane protein that localizes to the inner nuclear membrane and forms a core component of the nuclear pore complex, which mediates transport to and from the nucleus. The encoded protein may anchor this complex to the nuclear envelope. There are multiple related genes and pseudogenes for this gene on chromosomes 5, 7, 15, and 22. Alternatively spliced transcript variants encoding different isoforms have been observed. [provided by RefSeq, Jul 2013] (NCBI Entrez Gene Database, 9883)

Genes (3):
- NUP160 (nucleoporin 160)
- POM121 (POM121 transmembrane nucleoporin)
- SUN1 (Sad1 and UNC84 domain containing 1)
